Organism: Mus musculus
Source: Alliance of Genome Resources curated wild-type expression
Aspect: anatomical structure

Genes expressed here (2):
- Adamts4 (ADAM metallopeptidase with thrombospondin type 1 motif 4): (TS28, knock-in reporter)
- Axl (AXL receptor tyrosine kinase): (TS28, knock-in reporter)

Further genes annotated to more specific terms (2):
- Muc16 (mucin 16)
- Nkx3-1 (NK3 homeobox 1)

Structure: minor salivary gland
Identifier: EMAPA:35574
Parent terms: is a salivary gland; part of oral region
Child terms with annotated genes: palatine gland (2)
